microRNA set: TAF5
Species: Homo sapiens
Database: miEAA, miRTarBase mature

microRNAs (4):
- hsa-let-7a-5p
- hsa-let-7c-5p
- hsa-miR-21-5p
- hsa-miR-98-5p
